Organism: Aspergillus nidulans FGSC A4
Source: Gene Ontology annotations
Aspect: biological process
Evidence codes: IBA biological aspect of ancestor

Genes annotated directly (1):
- ANIA_10138 (dual specificity protein phosphatase family protein): involved in, IBA

GO term: regulation of ERK1 and ERK2 cascade
Any process that modulates the frequency, rate or extent of signal transduction mediated by the ERK1 and ERK2 cascade.
Identifier: GO:0070372
Synonyms: regulation of ERK1 and ERK2 signaling pathway; regulation of ERK1 and ERK2 signalling pathway; regulation of ERK1/2 cascade
Parent terms: is a regulation of MAPK cascade
Regulates: regulates ERK1 and ERK2 cascade
